Organism: Homo sapiens
Source: Gene Ontology annotations
Aspect: molecular function
Further genes annotated only to more specific terms: 823
Evidence codes: IDA direct assay; IEA electronic annotation; NAS non-traceable author statement; TAS traceable author statement

Genes annotated directly (3):
- ALPL (alkaline phosphatase, biomineralization associated): enables, IDA PMID:12162492; IDA PMID:19874193; IEA
- NUDT13 (nudix hydrolase 13): enables, TAS; IEA
- PHOSPHO1 (phosphoethanolamine/phosphocholine phosphatase 1): enables, IDA PMID:19874193

Genes annotated directly: enables, IEA (9):
- PRUNE2 (prune homolog 2 with BCH domain)
- NUDT4B (nudix hydrolase 4B)
- NUDT10 (nudix hydrolase 10)
- DCTPP1
- NUDT3 (nudix hydrolase 3)
- PPA1
- NUDT11 (nudix hydrolase 11)
- NUDT4 (nudix hydrolase 4)
- PRUNE1 (prune exopolyphosphatase 1)

Complexes and other annotated entities (1):
- DCPS decapping scavenger complex: enables, NAS PMID:15068804

GO term: pyrophosphatase activity
Catalysis of the hydrolysis of a pyrophosphate bond (diphosphate bond) between two phosphate groups.
Identifier: GO:0016462
Parent terms: is a hydrolase activity, acting on acid anhydrides, in phosphorus-containing anhydrides
Child terms with annotated genes: endopolyphosphatase activity (1); diacylglycerol diphosphate phosphatase activity (3); acylphosphatase activity (2); apyrase activity (4); exopolyphosphatase activity (1); inorganic diphosphate phosphatase activity (4); dinucleotide phosphatase activity (8); diphosphoinositol-polyphosphate diphosphatase activity (5); UDP-sugar diphosphatase activity (2); bis(5'-nucleosyl)-tetraphosphatase activity (3); guanosine-5'-triphosphate,3'-diphosphate diphosphatase activity (1); coenzyme A diphosphatase activity (5); nucleoside diphosphate phosphatase activity (19); ribonucleoside triphosphate phosphatase activity (773); ADP-sugar pyrophosphatase activity (3); DNA 5'-adenosine monophosphate hydrolase activity (1); mRNA 5'-diphosphatase activity (1); bis(5'-adenosyl)-hexaphosphatase activity (2); bis(5'-adenosyl)-pentaphosphatase activity (1); nucleoside triphosphate diphosphatase activity (11); adenosine-tetraphosphatase activity (1); ADP-ribose diphosphatase activity (5); bis(5'-adenosyl)-triphosphatase activity (3); CDP-glycerol diphosphatase activity (1); thiamine triphosphate phosphatase activity (1); inorganic triphosphate phosphatase activity (2); GDP-mannose hydrolase activity (1); isoprenoid diphosphate phosphatase activity (4); RNA NAD-cap (NMN-forming) hydrolase activity (2); DNA-3'-diphospho-5'-guanosine diphosphatase activity (1); mRNA 5'-triphosphate monophosphatase activity (1); 5'-(N(7)-methyl 5'-triphosphoguanosine)-[mRNA] diphosphatase activity (2); 5'-(N(7)-methylguanosine 5'-triphospho)-[mRNA] hydrolase activity (6)
